# RP11-395B7.7

Organism: Homo sapiens
Source: miEAA, NPInter precursor

microRNAs (4):
hsa-mir-150, hsa-mir-206, hsa-mir-216b, hsa-mir-24-1
